GO term: 5'-3' RNA helicase activity
Species: Drosophila melanogaster
Database: Gene Ontology annotations
Description: Unwinding of an RNA helix in the 5' to 3' direction, driven by ATP hydrolysis.
Identifier: GO:0032574
Synonyms: 5' to 3' RNA helicase activity; ATP-dependent 5' to 3' RNA helicase activity; ATP-dependent 5'-3' RNA helicase activity
Parent terms: is a RNA helicase activity
Aspect: molecular function
Evidence codes: IDA direct assay; IEA electronic annotation; IMP mutant phenotype; ISS sequence or structural similarity

Genes annotated directly (5):
- Mov10 (Mov10 RISC complex RNA helicase): enables, IEA; ISS
- Upf1 (Upf1 RNA helicase): enables, IEA
- armi (armitage): enables, IDA PMID:28827804; IMP PMID:31076285; IEA; ISS
- Setx (Senataxin): enables, ISS
- CG6701 (uncharacterized protein): enables, IEA; ISS
